# BMS-820132

Organism: Homo sapiens
Source: Probes & Drugs

Targets (9):
- CYP2C9 (cytochrome P450 family 2 subfamily C member 9): biochemical pActivity 4.52
- CYP1A2 (cytochrome P450 family 1 subfamily A member 2): biochemical pActivity 4.52
- CYP2C19 (cytochrome P450 family 2 subfamily C member 19): biochemical pActivity 4.52
- CYP2B6 (cytochrome P450 family 2 subfamily B member 6): biochemical pActivity 4.52
- ABCB1 (ATP binding cassette subfamily B member 1): biochemical pActivity 4.26
- GCK (glucokinase): activator; biochemical pActivity 7.54
- CYP3A4 (cytochrome P450 family 3 subfamily A member 4): biochemical pActivity 4.52
- CYP2C8 (cytochrome P450 family 2 subfamily C member 8): biochemical pActivity 5.11
- CYP2D6 (cytochrome P450 family 2 subfamily D member 6 (gene/pseudogene)): biochemical pActivity 4.52
